Disease: Peripheral demyelinating neuropathy-central dysmyelinating leukodystrophy-Waardenburg syndrome-Hirschsprung disease
Species: Homo sapiens
Database: Orphanet rare diseases and associated genes
Description: Peripheral demyelinating neuropathy-central dysmyelinating leukodystrophy-Waardenburg syndrome-Hirschsprung disease (PCWH) is a systemic disease characterized by the association of the features of Waardenburg-Shah syndrome (WSS) with neurological features of variable severity.
Identifier: ORPHA:163746
Parent terms: is a Rare disorder with Hirschsprung disease as a major feature; is a Rare syndromic genetic deafness; is a Rare disease involving intestinal motility; is a Genetic hypopigmentation of the skin; is a Leukodystrophy; is a Genetic peripheral neuropathy; is a Rare syndromic intellectual disability without multiple congenital anomalies/dysmorphic syndrome; is a Hypopigmentation of the skin

Associated genes (1):
- SOX10 (SRY-box transcription factor 10): disease-causing germline mutation(s), PMID:22963253 PMID:24311220
